Organism: Caenorhabditis elegans
Source: WormEnrichr library GO Molecular Function AutoRIF
Set type: genes linked to the term through PubMed papers that mention both

Genes (46):
acd-1, bli-4, ced-9, cmd-1, cnx-1, crn-4, crt-1, daf-16, daf-2, deg-1, dop-3, egl-1, F46C5.9, gem-4, gon-2, gon-4, gpc-1, grk-2, gtl-1, hif-1, hmg-1.2, hsp-16.1, inx-19, itr-1, mec-10,
mec-2, mec-4, mec-6, mod-1, nca-2, ncs-4, ncs-5, ncs-7, nurf-1, ocr-2, pbo-4, pde-1, pde-2, shl-1, skn-1, slo-2, smf-3, stl-1, unc-31, unc-68, unc-77

Gene set: calcium ion binding (GO:0005509)
